Regulator: MYOG (myogenin)
Species: Homo sapiens
Database: RegNetwork

Targets (16):
ACACB, CALM1, CALM2, CALM3, CSRP3, ID1, ID2, ID3, MDFI, MEF2A, MYEF2, MYOG, POLR2C, SP1, SRF, TCF3
